# smooth endoplasmic reticulum calcium ion homeostasis (GO:0051563)

Organism: Homo sapiens
Source: miEAA, GO Annotations indirect mature

microRNAs (7):
hsa-miR-155-5p hsa-miR-183-5p hsa-miR-374c-5p hsa-miR-5000-5p hsa-miR-562 hsa-miR-655-3p hsa-miR-935
